Organism: Homo sapiens
Source: Enrichr library ARCHS4 TFs Coexp
Set type: genes whose expression correlates most with the named gene across public RNA-seq samples
Resource: http://amp.pharm.mssm.edu/archs4

Genes (299):
AC009336.19, AC090958.1, ACTA2, ACTC1, ADAM15, ADAMTS1, AEN, AKT1, AKT1S1, AL589743.1, ALDH1L2, ALDH3B2, ALYREF, AMOTL2, ANKRD52, ANLN, ANXA2, AP1S1, APH1A, ARID5B, ASS1, ATAD3A, ATF4, B4GALT2, BACE2,
BAG2, BCAS3, BRD2, BRIP1, C1orf198, CALU, CAV1, CBX8, CCDC85C, CCDC86, CCT3, CCT5, CDC42EP1, CDC50B, CDK16, CDKN2A, CDT1, CDV3, CENPB, CERS2, CHRNA1, CLPTM1L, CLUH, CNOT3, CRABP2,
CRTAP, CSNK1E, CTTN, DAG1, DCLRE1B, DDR2, DDX54, DKK1, DLX4, DRD5, DUS1L, DUXAP9, DYNC2I2, E2F1, EEF2, EIF3B, EIF4G1, EMD, EMP2, ENTR1, EPS8, ESR1, ESR2, ESRP2, FIBCD1,
FKBP10, FKBP4, FKBP9, FOLR1, FOXA1, FOXC1, FOXF2, FOXK2, FOXM1, FOXS1, FSTL3, G6PD, GANAB, GAPDH, GATA3, GIPC1, GLP2R, GNPNAT1, GRHL2, GSTM3, GTF3C4, HASPIN, HDGF, HDLBP, HIGD1B,
HMG20B, HNRNPAB, HNRNPL, HOXA10, HOXA11, HOXA13, HOXB6, HOXB9, HOXC13, HOXC4, HOXC5, HOXC6, HOXC8, HOXC9, HOXD10, HOXD11, HOXD13, HOXD3, HOXD8, HOXD9, HR, HSPB1, IER5L, IL6STP1, INCENP,
INHBB, INPPL1, IPO4, IQGAP3, IRAK1, IRF2BP1, IRS4, IRX3, IRX5, ITPR3, JMJD8, JPT2, JUP, KAZALD1, KCTD15, KCTD9P6, KDELR2, KDELR3, KHSRP, KMT5A, KRT18, KRT19, KRT8, KRT80, LDHA,
LGALS1, LHX4, LIMA1, LRFN4, LURAP1L, LY6K, MAZ, MCIDAS, MEOX2, MNX1, MRPL28, MRPS2, MSLNL, MTHFD1L, MYBBP1A, MYBL2, MYF5, MYL12B, MYO1C, MYOF, NAXE, NHERF2, NHSL3, NKX2-4, NME2,
NOC2L, NOP14, NRARP, NSUN2, NUP188, OSR2, PACSIN3, PAF1, PAQR4, PDGFC, PES1, PGAM5, PHLDA3, PIEZO1, PIP5K1A, PITX1, PKM, PKMYT1, PLK2, POGLUT3, PPIA, PPIC, PPM1D, PPP1R14B, PPP1R15B,
PRCC, PRLR, PRPF19, PRSS56, PTBP1, PTGES2, PTGFRN, PTPA, RAC3, RAD23B, RAPSN, RARG, RCC1, RECQL4, RHBDF1, RHOB, RHOC, RHOD, RHOV, RMND5B, RNF187, RNF40, RP6-24A23.6, RPL12, RPL8,
RPS2, RPS2P5, S100A11, S100A16, SACK1H, SAMD11, SAPCD2, SCRIB, SEMA3C, SEMA3F, SENP3, SESN2, SETD1A, SF3B3, SF3B4, SHMT2, SIGMAR1, SIX1, SIX2, SIX4, SLC1A5, SLC25A10, SLC27A4, SLC2A4RG, SLC38A2,
SLC39A1, SLC39A7, SLC4A2, SMAD6, SMARCD2, SMC1A, SNAI2, SPDEF, SPR, SSRP1, STARD10, STC2, STUB1, SYDE1, TBX2, TBX3, TEAD1, TEX22, TFAP2A, TFAP2C, THOP1, TM4SF1, TMEM106C, TMEM250, TMPOP1,
TRAF7, TRAP1, TRIM37, TRIP13, TRIP6, TRPS1, TUFM, TWIST1, U2AF2, UBE2M, UBE2S, UBQLN4, ULBP3, URB2, VANGL1, VDR, WDR5, XBP1, XPOT, ZMYND19, ZNF217, ZNF598, ZNF703, ZNF768

Gene set: HOXC11 human tf ARCHS4 coexpression
